# hypogonadotropic hypogonadism 8 with or without anosmia

Organism: Mus musculus
Source: Rat Genome Database disease ontology annotations
Evidence codes: IAGP association of genotype and phenotype; ISO sequence orthology

A hypogonadotropic hypogonadism that has material basis in homozygous or compound heterozygous mutation in the KISS1R gene on chromosome 19p13, sometimes in association with mutation in other genes.

Genes annotated directly (1):
- Kiss1r (KISS1 receptor): IAGP from MouseDO; ISO from OMIM; ISO from ClinVar PMID:23643382

Identifier: DOID:0090074
Synonyms: HH8
Parent terms: is a autosomal recessive disease; is a hypogonadotropic hypogonadism; is a Olfaction Disorders
